GO term: Golgi localization
Species: Arabidopsis thaliana
Database: Gene Ontology annotations
Description: Any process in which the Golgi is transported to, and/or maintained in, a specific location within the cell.
Identifier: GO:0051645
Synonyms: establishment and maintenance of Golgi localization; Golgi apparatus localization; Golgi body localization; Golgi localisation
Parent terms: is a organelle localization
Aspect: biological process
Evidence codes: IBA biological aspect of ancestor; IMP mutant phenotype

Genes annotated directly (4):
- AT5G05010 (clathrin adaptor complexes medium subunit family protein): involved in, IBA
- MYA1 (myosin 1): acts upstream of or within, IMP PMID:19060218
- MYA2 (myosin 2): acts upstream of or within, IMP PMID:18178669
- XIK (myosin family protein with Dil): acts upstream of or within, IMP PMID:18178669
